Organism: Drosophila melanogaster
Source: Gene Ontology annotations
Aspect: biological process
Evidence codes: IDA direct assay; IMP mutant phenotype

Genes annotated directly (3):
- FMRFa (FMRFamide): involved in, IDA PMID:21048131
- FMRFaR (FMRFamide Receptor): involved in, IMP PMID:21048131
- MsR2 (Myosuppressin receptor 2): involved in, IMP PMID:21048131

GO term: behavioral defense response
A behavioral response seeking to protect an organism from an perceived external threat to that organism.
Identifier: GO:0002209
Synonyms: behavioural defense response
Parent terms: is a defense response; is a behavior
